SP9 (Sp9 transcription factor)
Homo sapiens, ChEA3 tissue library, urinary

Content: genes co-expressed with the factor in samples of this tissue

Co-expressed genes (300):
NKX2-5, EN2, BCOR, FOXB1, ISL2, DLX2, LRFN1, LINC02693, CDT1, SLC35F1, IGF2BP1, LBX1, GATA4, CERS1, FZD9, GEMIN4, MDC1, SETD1A, HASPIN, NPTX1, GBX1, FOXG1, SLAIN1, MAZ, PRPF8,
DHX30, DLX4, ESPL1, NKRF, EXO1, ZNF689, MYBBP1A, DPF1, BRSK2, DPYSL5, BARHL2, UBE2O, NKX3-2, PFAS, JPH3, SENP3, TCOF1, TLX3, SPEN, CDC25A, TICRR, MAPK8IP2, ADAM11, DHX37, RNF40,
POLD1, PARP1, PELP1, HMX1, CDX2, ENTREP3, HOXD13, NOC2L, UTF1, GTPBP3, NPAS1, TAF5L, BCORL1, KHSRP, PRRT4, TRIM9, DLX1, URB2, POU4F1, KCNC1, ZNF282, FOXRED2, HCFC1, DNAAF5, SMC1A,
LHX2, NCAPD3, EPHA8, EDC3, MNX1, XRCC3, CKB, SMOC1, AARS2, TAF5, KCNB2, GATA6, PRRC2A, MIEF1, GTF3C4, REEP2, BLM, KIF7, DIRAS1, KDM5C, HIC2, CHAF1A, DHFR, PITX3, RAC3,
TLE3, PDXP, GRK6, NEUROG2, NT5C3B, MCM7, PLK1, HROB, NPPC, NKX2-4, ZNF473, CDC45, FOXO3B, NLE1, CSK, ZNF768, MCM10, KPNB1, MCM2, KRTAP19-1, TP73, E2F2, TWNK, SMIM45, SNAP47,
PAX3, NUP133, CASKIN1, CBX2, WNT10B, ENTR1, ZIC2, FBXL19, SMG8, SCML2, USP1, E2F1, ATF4P4, TARS2, RIMS4, MTHFD1, GNAZ, ZNF142, TRAP1, CNNM1, C1QBP, BEND4, POLA2, GTF3C1, BSN,
DHX34, FARSA, NUP205, PRMT5, POLR3A, RADIL, SIMC1, AMH, CDK16, TIPIN, RFC5, EFTUD2, ACTMAP, PUSL1, BRD2, INCENP, DNMT1, HMX3, DCLRE1B, RASL10B, MYBL2, TOP3A, PPM1E, SPRTN, PPP5C,
LIN9, HRK, UHRF1, PRDM13, FXR2, LRWD1, PPRC1, MPP2, ORC1, ZNF536, WRAP73, KCNJ11, DTL, IPO4, DDX54, TMEM201, MCM6, NKX2-8, LRP3, CCDC28A-AS1, RP11-424C20.2, SSRP1, USP39, AEN, RP11-578F21.10,
VGLL2, BIRC5, UBE2S, YDJC, CDC7, GTSE1, ELOVL4, DHX33, HIRA, TTLL12, RBM10, CCDC117, NUP188, PRC1, INTS7, CENPV, NOP2, ZNF777, RCC1, HEY2, TSR1, ADAT3, YY1, NALF2, ARHGDIG,
RAD54L, SYT3, SDE2, SCML1, ZNF503, FOXC1, TCF24, MBD3, PDCD2L, NABP2, NCR3LG1, SF3B3, INSM1, IRS4, LIN28B, MCM4, MRPL37, PKMYT1, RAB39A, DUS3L, C9orf40, ABCB10, RP6-24A23.6, AMOT, ZC3H4,
VAX2, H2AX, MCM3, MATK, RRP1B, FBL, RBM42, TOMM40, RFC2, TBC1D10B, ARRB2, DEPDC1, PM20D2, TIMELESS, DAXX, SLC35B4, ATP1A3, SLIT2, KCNJ4, CFAP119, TAF4B, RAVER1, ALX4, RRM2P3, NCAPH,
ADCY1, TEDC2, ZNF703, POLG, POLR1B, SDK2, CSNK1E, HTR6, ESS2, KRT18P17, PRR14, PRMT2IP, CTPS1, TRIM28, FAXC, TXLNG, GBX2, CCT7, FOXI3, PRCC, JPH1, ARHGDIA, NVL, TBL3, INTS14
